GO term: origin recognition complex
Species: Candida parapsilosis CDC317
Database: Gene Ontology annotations
Description: A multisubunit complex that is located at the replication origins of a chromosome.
Identifier: GO:0000808
Synonyms: ORC; origin of replication recognition complex
Parent terms: is a protein-containing complex; part of chromosome
Aspect: cellular component
Evidence codes: IEA electronic annotation

Genes annotated directly (3):
- CPAR2_205410 (origin recognition complex subunit 5): part of, IEA
- CPAR2_407820 (origin recognition complex subunit 2): part of, IEA
- ORC4 (origin recognition complex subunit 4): part of, IEA
